Gene set: epalrestat
Species: Homo sapiens
Database: Harmonizome dataset CTD Gene-Chemical Interactions
Description: A monocarboxylic acid that is 1,3-thiazolidine which is substituted on the nitrogen by a carboxymethyl group, at positions 2 and 4 by thioxo and oxo groups, respectively, and at position 5 by a 2-methyl-3-phenylprop-2-en-1-ylidene group. It is an inhibitor of aldose reductase (which catalyses the conversion of glucose to sorbitol) and is used for the treatment of some diabetic complications, including neuropathy. (Chemical Entities of Biological Interest Ontology, CHEBI_31539)
Link: http://ctdbase.org/detail.go?type=chem&acc=C038131
Set type: chemical
Association: gene-chemical associations by manual literature curation
Measurement: association by literature curation

Genes (2):
NGF, SLC22A2
